# calcium ion export

Organism: Homo sapiens
Source: Gene Ontology annotations
Aspect: biological process
Evidence codes: IDA direct assay; IEA electronic annotation

The directed movement of calcium ion out of a cell or organelle.

Genes annotated directly (4):
- ATP2B4 (ATPase plasma membrane Ca2+ transporting 4): involved in, IDA PMID:25798335; IEA
- MCOLN1 (mucolipin TRP cation channel 1): involved in, IDA PMID:25720963
- RYR2 (ryanodine receptor 2): involved in, IEA
- SLC8A1 (solute carrier family 8 member A1): involved in, IDA PMID:19481548

Identifier: GO:1901660
Parent terms: is a calcium ion transport
